# HOXA4 (homeobox A4)

Organism: Homo sapiens
Source: ChEA3, GTEx co-expression library
Content: the 300 genes whose expression follows the factor's most closely across GTEx samples

Co-expressed genes (299):
HOXA3, HOXA2, NKX6-1, FOXF2, HOXB4, HOXB2, COL4A6, SYNM, COL4A5, HOXB3, EML1, SMTN, TTC23, ANTXR2, SEMA3A, KCNMB1, RSPO3, PPP1R12A, GPC4, FBXO30, PGM5, ANKS1A, KCNQ4, PPP1CB, JPH2,
MYLK, DHX35, SYNPO2, AMOTL1, NRP2, MAP3K20, S1PR3, ARHGAP10, RBPMS, MRGPRF, FOXF1, STON1, PDE5A, DPYSL3, FENDRR, FGL2, MYH11, RGMB, TGFB1I1, FOXP1, CYSLTR1, KANK2, SVIL, LINC00163, RAP1A,
LINC01695, BTC, EHBP1L1, MAF1, WWTR1, SRF, EPHA7, PALLD, HSPB8, MYL6, SEMA3E, CUEDC1, ANO6, ABCC1, CCDC69, SORBS1, RGMA, NTN1, PDZRN3, PARVA, SLC2A4, MEIS1, KITLG, TEAD3, CALD1,
TPBG, VEZF1, ZNF503, PGM5P4-AS1, TOR1AIP1, ADH5, ITGA1, LPP, DMPK, CHMP3, LMOD1, HPSE2, ATL2, DES, HOTAIRM1, SYNC, VCL, CACNA1H, FHL1, PDLIM7, TRPC6, FOXP2, ERVFRD-1, RPS6KA5, MSRB3,
PDLIM3, DNAJB5, ACTN1, PRUNE2, LIMS2, SCMH1, BCHE, CNTNAP3B, ILK, CNN1, ARMC9, ADAMTS9-AS1, SLMAP, KCNMA1, FERMT2, HS1BP3, MYL9, WLS, SPEG, PLEKHO1, NFIC, DIAPH2, TPM2, SACK1D, NIBAN1,
CTF1, ROR2, RRAS, KIAA0753, LSM11, MBNL1-AS1, PRICKLE2, SLC29A1, GTF2A1L, MITF, SYDE2, PPP1R12B, SMC2-DT, HDAC9, CHRM3, TPM1, TACR2, SPOP, MYOCD, DAPK3, TRIP10, MARVELD1, TNFSF12, MAGEB17, STON1-GTF2A1L,
WNT9A, LINC00561, CSDE1, MAMDC2, PDCL3, DEFB124, ACTG2, ADAMTSL4, ANKRD27, SELENOM, BOC, TLN1, INPP5A, BAG2, ADARB1, KLHL42, FAM138B, CAVIN1, UNC45A, SETD1B, CZIB, RTL3, ADRB3, NXN, EPM2A,
MOB2, LAMA4, COPZ2, MRGPRF-AS1, RNF216-IT1, LINC00857, SCUBE1, EHD2, TPCN2, LZTS2, TMEM109, MIR3164, MYOC, FAM20B, NR1H2, TAF9B, UBE2Q2, GIPC3, CHRAC1, KLHL23, DGKG, CCDC102A, VPS29, ADAMTSL1, PBX1,
SOD3, DIP2C, ALDH1B1, HOXB-AS1, TUBB6, ANGPTL1, WNT5B, POPDC1, LRRFIP1, ESYT2, SEPTIN10, HMCN1, PCDH7, CBLL1, METTL24, RDH14, TRMT61A, DORIP1, LINC01266, ATF4, FYCO1, CACNB2, BLVRA, IRAG1, BMPR1A,
ACTR1A, CORO1C, HLF, FAM234A, CSRP1, ARHGEF26, AARD, RPTOR, DIXDC1, ATP2B4, SLIT2, ARSB, NBN, KIF7, DENND2B, MID2, PKIG, MS4A2, SGCB, PLA2G2C, DENND2A, TAB2, LINC01082, SIGLEC6, TSPAN2,
CBY1, AAR2, TNRC18, CSPG4, DDX19A, ZNF219, IMMP2L, PARD3, MYO1C, STX2, EOGT, GAB1, ABL1, FZD7, WDR44, AGL, SYDE1, HCG11, ZEB1, PPP1R12C, SSC5D, TBC1D1, OCRL, PLCD4, ZFYVE27,
LINC00923, PLEKHA8P1, FNBP1, HAND2, OSR1, FAM13C, ARHGEF25, STRN3, NCK2, PRDM11, SSPN, CFL2, CLMP, RARB, NEK9, HDAC4, TEAD2, FBXL12, TCF7L1, A2M-AS1, BCL7B, SGCA, DPY19L3, TACC1
